Organism: Schizosaccharomyces pombe
Source: PomBase single-locus phenotype annotations

Genes whose perturbation gives this phenotype (3):
- pdc1 (protein pdc1): pdc1delta (deletion, microscopy) PMID:32071154; pdc1delta (deletion, microscopy) PMID:23319050; pdc1deltaCC&C-term (partial_amino_acid_deletion, Overexpression, microscopy) PMID:23319050
- ste13 (DExD/H-box ATP-dependent RNA helicase DHH1): ste13delta (deletion, microscopy) PMID:41298081
- pdc2 (topoisomerase II-associated deadenylation-dependent mRNA-decapping factor): pdc2delta (deletion, microscopy) PMID:32071154

Phenotype: P-bodies present in decreased numbers during vegetative growth
A physical cellular phenotype observed in the vegetative growth phase of the life cycle in which cells contain fewer cytoplasmic mRNA processing bodies (P-bodies) than normal.
Identifier: FYPO:0001897
Synonyms: cytoplasmic mRNA processing bodies present in decreased numbers during vegetative growth; decreased P-body number during vegetative growth; fewer P-bodies present during vegetative growth; P bodies present in decreased numbers during vegetative growth; P-bodies present in reduced numbers during vegetative growth
Parent terms: is a abnormal subcellular component during vegetative growth; is a P-bodies present in decreased numbers
